# Zfp322a (zinc finger protein 322A)

Organism: Mus musculus
Source: ChIP-Atlas target genes
Method: ChIP-seq peaks within 1 kb of the transcription start site, averaged over public experiments; at most 1,000 genes are listed

Genes ranked by mean peak score (162):
Pgk1, Ino80d, Pcbp2, Zfp13, Socs6, Tlk2, Psmd3, Sfi1, Crppa, Rnf7, Pafah1b1, Iqcb1, Eaf2, Atxn7l3b, Sdhaf2, Cpsf7, Cpq, Nrf1, Dis3l, Hectd1, Prcc, D1Pas1, Fbxw4, Hormad2, Cibar1,
Kdelr1, Hspa1b, Zfp978, Patz1, Fam178b, Dnajc1, Zfx, Lin28a, Qtrt2, Ccdc191, Selenot, Ficd, Sem1, Opa1, Tfap4, Vcp, Tbc1d9, Axin1, Dnm1l, Fyco1, Tubgcp5, 1110004F10Rik, Psmd14, Psma3, Pkd1,
Rnf187, Orc4, Mbd5, Nmnat1, Lzic, Sohlh2, Rsrc1, Clk3, Xrn1, Trim44, Trdmt1, Toe1, Mutyh, Appl1, Rnf14, Tmem17, Ndfip1, Glo1, Znhit2, Zfp982, Nup214, Dennd6a, Hnrnph1, Sec61a2, Cnot8,
Zmynd11, Armh3, Thap3, Slc33a1, Stk31, Ptpmt1, Usp47, Thoc1, Psph, Nipsnap2, Cct6a, Eif2s2, Ibtk, Rbm25, Mapk8ip3, Ddx21, Sac3d1, Degs1, Zscan25, Dhx30, Ddx4, Trim52, Secisbp2l, Klhl42, Galnt11,
Myl4, Cep250, Cdc27, Zfp592, Trak2, Golga1, Atp5mc2, Zfand2a, Hnrnpm, Thrap3, Hspa5, Ddb1, Cnbp, Herpud2, Rbm39, Snrpd1, Rnls, Fam98b, Taf1d, Prdm5, Asmt, Bkgd, Zc3h12c, Urgcp, Ppp1r9a,
Arl6ip1, 2300009A05Rik, Tab2, Prpf39, Tubd1, Rps6kb1, Rfesd, Psma1, Pnn, Wapl, Ranbp2, Ikbkg, Fam3a, Fbxl5, Usp14, Tarbp2, Shprh, Xpnpep3, St13, Srek1ip1, Cwc27, Xpo6, Cpt2, Ammecr1l, Psd4,
Mtpn, Rptor, Nalcn, Tcea1, Srsf11, Lrrc40, Ipo7, Fgd4, Pdcd6, Aatf, Dmrtb1, Copb2
